NONMMUG037486
Mus musculus, miEAA, NPInter mature

microRNAs (5):
mmu-miR-346-5p, mmu-miR-543-3p, mmu-miR-7b-5p, mmu-miR-493-3p, mmu-miR-7a-5p
